microRNA set: Tnfaip8
Species: Mus musculus
Database: miEAA, miRTarBase mature

microRNAs (1):
mmu-miR-425-5p
